GO term: regulation of metaphase/anaphase transition of meiosis II
Species: Caenorhabditis elegans
Database: Gene Ontology annotations
Description: Any process that modulates the frequency, rate or extent of metaphase/anaphase transition of meiosis II.
Identifier: GO:1905189
Synonyms: regulation of meiosis II metaphase/anaphase transition
Parent terms: is a regulation of metaphase/anaphase transition of meiotic cell cycle
Regulates: regulates metaphase/anaphase transition of meiosis II
Aspect: biological process
Evidence codes: IMP mutant phenotype

Genes annotated directly (1):
- etc-1 (E3 ubiquitin-protein ligase etc-1): involved in, IMP PMID:23578927
